P3HR1
Homo sapiens, Harmonizome dataset CCLE Cell Line Gene Expression Profiles

Set type: cell line
Association: gene-cell line associations by differential expression of gene across cell lines
Measurement: gene expression by microarray

High expression (1024):
LOC253573, TMEM174, POU5F2, LINC00901, TAAR2, SLX4, MOS, NANOS2, PLCXD2, P2RY4, INHBC, DKFZP434A062, WDR90, LOC100134368, ASPG, LOC100271832, TTLL10, TEX13B, SLC5A2, CYP11B1, DDX4, LBX1, TNFSF8, LOC339568, RAB9BP1,
LOC285692, STRBP, OR8B2, FFAR1, KRTAP4-3, OR8G1, SLC25A2, MBD4, AIM2, SAMD12, FBXO43, METAP2, GUCY2F, KCNMB4, LOC283856, AGAP2, IDI2, SPACA1, LOC440117, INSL5, MMP21, HMCES, PNLIPRP1, GAB4, CCDC88A,
ALX4, TMPRSS12, MGC15705, TTTY12, C1orf220, CCDC141, COL18A1-AS1, NPHP3-AS1, LOC100506016, RBMXL2, CSKMT, CHRNA10, LOC401442, TMEM235, MRM1, OR2L1P, TRMT44, KCNA7, TRBV25-1, NBPF3, NKPD1, FMO1, MASP2, MRPS25, MAP2K5,
NT5C1B, GIT2, BFSP2, S1PR2, MRPS31, RBP3, AMELX, STAP1, ASB3, TBC1D29P, VN1R2, DUSP21, ANGPT4, H4C7, PRR23E, OR3A3, HNRNPA3P1, LOC100505555, THAP11, TAAR8, IL27, LOC339593, FAM47C, CD2BP2, DISC1,
CHRNB3, GARIN5B, CASR, TUSC7, TTLL13, ZNF831, PRDM11, LOC100507616, MON1A, A4GNT, CDC20B, OR1D2, IFNA21, CCDC18, PRDM12, GHSR, KRT72, MROH8, KLHL18, MCHR2, SCP2D1, CCDC63, WFDC9, TKTL2, LINC00427,
RNF8, FER1L5, XPNPEP1, LOC100506319, IFNA8, LOC285847, INS, GNAL, UMOD, C19orf47, SPATA19, TRAV23DV6, LRRC72, ZFAND4, GGA2, OR7C2, MLNR, CCL19, VWA3B, GSX1, SNX22, RNASE11, ARHGEF15, TECTB, RTP1,
PKHD1L1, DDX39A, OR2L2, PRPF19, CD180, ZP2, SETDB2, TCL6, HIPK4, KCNC2, FBXL19-AS1, TRHR, IL17A, SHBG, PDPK1, MYO9A, ASCL3, SFI1, PUS10, EFCAB12, CCT8L2, WNT9B, OR2H1, FOXB1, LCA5L,
CIBAR1-DT, CBLL2, NEIL1, LIPE, CLRN1-AS1, MIP, ZBTB20-AS1, DNMT1, SYNDIG1L, FMO6P, DIPK2B, CNOT2, STAC3, PCGEM1, ATP1A4, ANKRD36BP2, GRIN2B, IGLV4-60, RPA1, CISD2, MOBP, ANKAR, R3HCC1L, NYAP1, ECE2,
FTHL17, SMIM14, PRDM8, STK40, OR51B6, PTTG2, SCN2B, ODF4, OR8D1, CENPM, YTHDC2, FCRLB, CD209, LOC400620, PLG, CFAP107, NAPSB, IGLV3-19, LOC340074, TMPRSS6, ITPR2, LSM10, RTN4IP1, KRT84, LILRA5,
TOP3B, CRTC1, ADRB3, ADM5, HRH2, C9orf163, CYP3A4, ERVV-1, NPY4R, RBMY2FP, CCDC116, CLEC4C, TRAV12-3, FGF17, KRTAP4-6, ZNF221, CXXC1P1, SMAD5-AS1, PRSS58, SLC22A8, PRCD, ADAM20, NPFF, DIS3, LOC100129476,
DOK3, POLQ, MAPK10, LEAP2, RBM6, INE1, TFB1M, CELA3A, PPP3R2, MAST2, TTN, TPP2, CCDC12, REXO6P, TRAV8-6, MAS1L, RABGAP1L, LOC100506351, EYA3, OR10A3, AICDA, AFG3L1P, IRAG2, TEC, GPR31,
DBIL5P, GABRR3, OR5P3, ANKLE1, CAV3, HRH3, IL25, CHAD, ABCB8, USP2, NEK8, NADK2, LOC339166, HTRA4, ZNF653, RASSF6, CHRM4, DDI1, MRNIP, CCDC196, BACH2, PHF24, NR1I3, SMYD4, BANF2,
FCGR3B, SIT1, TMEM190, NDC1, ZGLP1, NUTM1, LYZL6, ZAN, NRIP2, IL4R, WDR4, ABCG8, DDX17, FANCD2OS, SLC22A24, SLBP, CBY2, OR1I1, SUGT1, SEBOX, DEFB121, HAO1, TMEM116, NXPE1, TRNAU1AP,
GMNN, TRABD, SP7, FCN3, UCMA, TELO2, ESPL1, NCAPH2, CUL3, LOC100652972, OR8B8, ROCK1, CCDC51, LIPI, DIS3L, DEF8, VSX1, VNN2, NT5C1A, SLC34A3, STX7, IL22, CD22, TAS2R13, ING5,
PER3P1, NFATC1, LOC100507513, RPUSD2, TMED8, ZP4, ASB10, ATG4C, MIR17HG, RPS27A, KLRC4, TAP2, NR2C1, CCDC172, SLC5A5, GPR78, DHH, OSBPL8, NXPE4, OR51M1, LINC00293, MYRF-AS1, DCTPP1, KDM8, GGN,
CCDC38, MPC2, LOC100507506, MTNR1B, MGAT3, RAD17, LOC100506679, E2F5, NDUFA12, MS4A5, LOC100505870, U2AF2, ADGRF2P, SUN5, PDZD7, SLC9C2, MAS1, CD1B, ICOSLG, POLR3K, ALOX5, PHKA1-AS1, KERA, UTP6, SERPINB9,
POLR2A, MCTS1, NOBOX, ACY3, MEPE, LOC100127974, CHAMP1, RITA1, LOC388882, CCT2, TAF4B, ELL3, EHMT1, FGD2, PCDHGC5, TEKT1, CD300LG, RGCC, PRR35, ULK4, SPO11, CHRNE, SIGLEC11, MIR600HG, EDRF1,
SRY, GNRH2, SS18L2, TASOR2, GPR82, SLC13A2, ZNF154, UTF1, LINC00523, SGF29, PTH2, CCDC85A, FBXL19, MAP2K6, APC, ZNF740, KCNA4, FBXO41, LIMD2, PRSS54, MFAP1, RBM26-AS1, GNAO1-AS1, AKNA, AHSA1,
GJD2, MLN, CA5A, NOP14-AS1, PLEKHA2, TAB1, PRPSAP2, KANSL2, SPATA8, KCNJ9, GJA10, GHRLOS, TCP1, ENAM, NUDT7, CDSN, LOC643355, NME9, GNB3, ASB13, BICRA, SYVN1, ZDHHC21, WDR62, TRAV34,
MPEG1, ZPBP2, NEURL4, TREML1, PXK, BCL6, MYO1H, CEND1, TMCO2, RBM14, PRSS55, MRGPRX4, AQP7, FBXO10, H2BC14, DNASE1L2, KIF5A, NACA4P, CD1C, TUFM, C10orf55, TRAV36DV7, BANK1, DEFB126, KLLN,
ITIH1, ADAM18, ZIM3, MYL3, C22orf42, GFOD1, STAB2, BIK, FEZF2, FOXO1, LOC653160, AVPR2, CCDC185, ZC3H12D, SNRNP35, OR10J1, GSG1L, FMO2, TACR1, CYP7A1, TSFM, LY6G5B, IGHM, BPIFC, CHAT,
FCRL1, BRCA1, MTFP1, LOC100505978, ACTR8, MCUB, LOC100506122, PLXNC1, SLAMF6, TRIM66, LOC100652931, CACNG2, IGLV6-57, SPATA31D1, MYBPC3, PLIN4, RAB40A, UTP3, RBM27, CROCCP3, UCP3, UBN1, LOC100507006, TEDC1, HTR1B,
DCAF12, HSPA14, BLK, SENP1, SLC22A13, MAP4K1, EIF1AY, ZNF207, PNOC, LINC00174, LINC02909, OGG1, BCL7A, KCNAB3, FCAR, PTGER1, LOC148709, H1-8, TSGA13, CCER1, USP34, LOC728084, SNHG4, CPN2, FCRL2,
POU2F2, ANKRD26, OR4D1, KCNJ14, FGD6, CDKL5, ZNF81, KPLCE, MAPT-AS1, LRRC43, DDX46, SLC30A2, OMD, KRTAP4-2, HSF5, GNRHR, MLH1, SPATC1, CIMIP2B, ASB16, FBXO39, MCOLN2, CYP2A6, LOC100631378, LINC00474,
MYOD1, OR12D2, C20orf181, KLK4, TARBP2, DRC5, SEPTIN12, SLC17A4, BICDL1, SEC14L3, LOC100505549, CAB39L, TPH2, ZSCAN20, SMIM21, SNHG7, XPNPEP3, MDN1, KRTAP10-11, TEX55, SPATA12, ZAR1, SYNGAP1, ATOH1, ATP23,
MAGEB4, INPP5B, FIGLA, KCNC3, GAL3ST3, ISOC2, POLR3B, CPLX3, AIRE, MRPS18C, IGF2-AS, L3MBTL2, FKBP6, POLA2, ARL11, IKZF3, CLEC3A, NCKAP1L, IGHV1-46, LOC339685, IFNLR1, FAM135B, CCL18, SLC16A11, RFC1,
PGK2, TSPYL3, SLC5A8, AQP6, GPR21, VEZT, HTT, CD72, SLC2A5, LOC283693, PRR3, AVPR1A, TRBV24-1, CDKN2B-AS1, AKT2, TCEANC2, KCNA6, QRSL1, GJD3, PALD1, SHLD1, UVRAG, LINC00092, FAM181A, SERPINA12,
TGM7, PNLDC1, WDFY4, LOC729506, PBOV1, DAAM1, ADAMTS12, GPR50, MRPL4, DMXL1, C8orf74, UBAP1L, TTLL4, LOC100128164, DLEC1, ZWILCH, AFF3, SYNE2, PRM1, PRSS50, HLA-DOB, ELP6, GPHB5, USP49, STX1B,
CXorf58, ARHGEF25, TEKT5, WDR76, DNASE1, OR7A5, RNF34, TOE1, NPBWR1, FKBP15, WFDC8, SHISA7, LINC02880, FAM194C, FGF23, PRRG3, TRIML1, MAGEE2, GP1BA, LOC100506289, CALHM1, LINC00304, IDI2-AS1, LOC100506379, MYBL1,
CDC14C, SDR9C7, LINC00458, FAM9A, ADPRHL1, TMEM59L, UBASH3A, ATP5MG, KLHL1, PMPCB, GALP, MRGPRX2, FAM24A, TBR1, LOC151121, AKAIN1, CER1, WFDC11, VPREB3, C1orf50, PYM1, LRRC74A, ITSN2, TNMD, GK2,
SCAF11, SFTPC, NOX3, BPTF, GPR6, PTAFR, GYPA, SOFU1, BPNT1, DEFB123, HSD17B6, TNP2, NPHS1, PDCD1, PPP1R2C, PRMT9, SLFNL1, AGXT, WWTR1-AS1, GIPR, REG3G, RPAP3, GTPBP3, SPMIP3, NOC4L,
SAMHD1, IGLV7-43, POM121L12, EAF2, HRC, RPL31, LOC285423, PRKCG, TMCO5A, GCGR, BSND, RAD9B, DDX11, SH2D4B, LOC100507277, ADORA2A-AS1, PDYN, RCVRN, MGC16025, TMEM72-AS1, ATP13A5, LOC648691, ABHD16B, LOC400958, TEX101,
IL37, TCL1B, SAMM50, LINC02907, HAO2, LINC02875, KBTBD8, TIMELESS, FAM241A, LKAAEAR1, LRRK1, GNL1, PKD1L1, POLR1A, SNORA64, LOC100128374, LOC100506585, PNKD, SLC25A19, NKRF, GAS2L2, CD300LB, TSSK3, ACRV1, GRM2,
POLR1C, CCDC66, MAP3K7CL, MYH1, FNDC8, GCSAM, HNRNPC, LOC100507250, LINC01618, TMC2, PPP1CC, RIPPLY1, TRAIP, TMEM131L, ZNF295-AS1, LINC00445, TRAJ41, IFNA16, LINC00029, HLA-DQB2, FCRLA, DCK, TRPM5, THG1L, GALR2,
SPTBN4, C2orf81, SCN10A, MOG, ZCCHC10, FGF8, AP4B1, TMEM277P, CCDC17, LOC100505515, MCCC1, TBCC, CLASRP, MYOT, HNRNPLL, ADAM6, TRANK1, LOC100505841, PP2D1, CCR4, PPM1N, POMC, LINC00421, FAM81A, MRAP,
TMOD4, RALGPS2, RANGRF, TFDP3, RIPOR2, RAX2, TWF2, NXNL1, SCTR, ASB8, IL21, TTF2, RRH, FLNB-AS1, LOC149373, IGHE, ANGPTL8, KRT76, LOC284648, LOC100505622, SLC6A17, S100PBP, LRRC3, KRABD1-AS1, CYP3A43,
OR51I2, CD84, ATP1B4, STK17B, SAP130, DUS2, KCNJ5, CHRNB4, DHX34, NR2E3, HCN4, KASH5, PSAPL1, TLR10, CD79A, PLCL2, NFAM1, CDK14, CAPN7, MTRF1, RHD, CPB1, SIRT6, FLJ32790, FPR2,
SLC32A1, CCDC197, LOC644135, LPAR5, LOC100506470, VAMP1, NXF1, RHOXF1, CD53, NOP2, MED26, CCNG2, LOC100506571, C15orf32, H4C13, GALNT8, PAG1, ACP4, GNG7, KLK2, LOC339807, SIGLEC9, KCNK16, PKLR, IGLV3-1,
LINC01555, BARD1, CTRC, SPATA42, GSTZ1, LINC00612, ZNF101, MS4A6E, C22orf31, UBE2NL, RAB30, POM121L2, GCNT7, PGBDF, PRDM10, PYHIN1, SIGLEC16, DISP3, C11orf65, USP29, NUP188, LOC100294362, RANBP2, LOC100507330, FLJ37201,
NODAL, AADACL2, ADGRF3, RFTN1, RMDN1, TRH, ASIC4, GSTM5, TSLIG1, LINC00208, AQP10, CCM2, SUPT16H, AHSP, MIR3682, IFNK, PWRN1, MBD3L1, MYH13, RAB35, LEP, RECQL5, PRDM9, RLN3, MC5R,
TEX44, DLG2, CACNA1I, BAALC-AS2, FCRL5, LYG2, SNORA74A, GUCY2D, SERPINA9, LOC100506725, ADORA2A, SWSAP1, MTHFR, FAM111B, CDC16, TTC21A, LRRC25, ATOSA, HAUS8, LINC00687, SFTPB, CD79B, ANP32A, CFAP47

Low expression (266):
RPS6KC1, PCYOX1, CHML, SSR2, QDPR, ITGAV, SCAMP3, CCDC112, MTMR2, CTSD, SCARB2, CIRSR, DPM3, SCRN3, KRTCAP2, CMTR2, SLK, TXN, GNPDA1, EXT2, REXO2, ZNF362, PIGY, UXS1, RNF11,
KDSR, HEBP2, TSPYL4, HEXB, SLC22A5, NIPSNAP1, CDC50A, RIC8B, TRIM44, ZNF227, GALNT2, TIGD2, KIF1B, ULK1, YIPF5, PGBD1, ACO1, KIR2DL1, PIGM, SERINC1, LAPTM4A, CLOCK, ZNF133, STAT1, CPD,
NINJ1, FNIP2, LOC100129550, ZDHHC9, HEATR6, IRF2BP2, ZNF226, ZNF84, CPOX, COX7B2, USP46, KLF3, HERPUD2, B3GALNT2, RTN4, CHCHD6, GFPT1, TMEM59, MAP3K20, SLC39A7, NCK2, BCAS3, APMAP, REEP3, CTPS2,
FBXL2, TMED2, GLCE, PEPD, ZNF416, STARD10, DSTN, DUSP3, CD59, SLC35B2, KDELR1, PKD2, ITSN1, SYNJ2BP, TSPAN6, CREB3L2, SHTN1, SH3YL1, TOR1AIP1, ADAM10, LOC730101, IFT56, PEDS1, PPP4R1, CAPN2,
TEX2, CRYL1, ANO10, PKP4, WDR35, CERS2, TGIF1, SELENOW, WDR83OS, SLC38A6, SOCS5, RALB, TOM1L1, KDELR2, SLC25A24, ZBTB8A, STAT3, MORN4, ANKMY2, JUN, ITM2B, SLC38A2, PXYLP1, HSPA4L, TEX9,
TNFRSF1A, GNS, ZNF112, SFXN3, TET2, INPP4A, MINPP1, WDR45B, P4HB, PIGK, ACVR1, TNFRSF21, RTL8C, PANX1, WDFY1, NPTN, FNDC3B, IFT54, PDIA5, BIVM, BAZ2B, MAGT1, ARK2C, GALNT11, HCG4,
NFE2L1, SLC12A6, ASAP2, CALU, PLOD3, PLD2, SEC11A, MINDY2, TMEM237, TMED3, SLC41A3, JMY, NEDD4, ATF6, AHCYL1, PTPDC1, KCTD3, GSTO1, MFN1, AIG1, ZNF32, OPTN, OPN3, LEPROT, RHOC,
ALS2, HS1BP3, TTC39C, PHYH, ENC1, RIT1, PTPN12, HIBCH, POGLUT2, DCTD, TFE3, LRIG3, HIBADH, HES6, ANKRD9, ST7, TXNDC12, CHID1, OCRL, ZNF222, CDC42BPB, ZNF302, AK1, MORC3, ARHGAP5-AS1,
ZNF30, CTNNA1, CYP2R1, VMP1, SLC18B1, SEPTIN11, TM9SF4, YES1, HBEGF, SMAD7, ACER3, TMEM185B, SLC49A4, MGST3, VTCN1, SLC22A12, ARHGAP21, TBC1D12, SNX24, PELO, RNF149, RYK, UEVLD, PDIA6, FKTN,
NRIP1, ZNF225, DMXL2, BAG3, NEK7, BCAP31, STX17, CYB5R1, ZNF835, TP53BP2, PIR, NPHP3, HPCAL1, ABL1, SIL1, PRELID2, TPM1, MAGI3, SPTLC1, NENF, RAVER2, CDR2L, TBC1D8, WDR31, P3H4,
IGF1R, INPP1, CYFIP1, FRMPD1, COA3, MMGT1, BMPR2, PCCA, CTSB, LCLAT1, PFN4, SLC30A6, TARBP1, SEPTIN8, FMNL2, PRDX2
